Organism: Homo sapiens
Source: ChEA3 tissue library, cervix
Content: genes co-expressed with the factor in samples of this tissue

Co-expressed genes (300):
OR5P1P, GPRC6A, OR5P2, AP000350.6, KRT81, RP11-811I15.1, RP6-191P20.3, SYCE1, RP11-589C21.2, OR5P3, MTND2P26, RFX6, RP11-44N12.4, RP11-30M20.1, MTATP6P15, AC009310.1, MTCO2P15, MRPL57P7, SUMO2P2, TCHHL1, RP11-780M14.1, RP11-5A11.2, AC073387.2, OR5P4P, HEPHL1,
RP11-5A11.1, OR6V1, MTRF1LP2, MTCO1P15, ZFYVE9P2, BOLA3P1, MTCO3P15, LHX5, RP11-144O23.22, TDRD9, EIF1AXP2, KB-1562D12.2, OR6L1P, UBBP5, RP11-690D19.4, ATP5MC1P5, RP11-528A10.2, VOPP1, KB-1562D12.3, CCK, RP11-601H16.1, PSG1, TAS2R39, PSG3, AC069282.6,
PSG7, DYNC2H1, PRR30, KB-1205A7.1, KRT14, ZNF444P1, PSG5, RD3L, APLN, RP11-87N3.6, RP11-1082L8.1, MYBPHL, SLC16A2, TMEM123, AC105402.2, PSMC1P10, WTAPP1, RP11-44N17.1, RP1-305G21.1, PSG11, TEX13B, RPL39P31, TNS3, RP11-641C17.4, MTND6P7,
VGLL1, RP11-708H21.1, NIPSNAP2, FREM3, CTC-518B2.8, HMGN2P10, KB-1269D1.8, AC114812.10, AC009961.5, UGT1A4, RP11-737F10.1, AP000619.5, NMNAT2, INHBB, MRPS33P4, UGT1A3, ANKRD30BL, KLK5, KB-1517D11.2, PSG9, AC074367.1, DISP3, KCNS2, PKD1L1, VTA1P2,
SLC2A2, TXNDC8, PSG6, GYPB, RP11-811O14.1, RPL17P11, BBOX1, RP11-615I2.3, ADAMTS16, KRT16P6, GALNT18, SERPINE1, RPL5P13, RP11-54I5.1, AC114812.5, EGFR, DNAJB3P, GALNT12, MTCO1P19, KDM5C, SLCO6A1, RP11-395A23.1, CEACAMP7, RP11-528A10.1, AF196972.3,
CNBD1, WNT10A, UGT1A5, RAB19, VCX2, AC006026.12, RP11-489M13.3, RP11-34P13.15, RUNX2, PRIMA1, PSG4, YBX1P8, PRB3, KLF7P1, DLG1, RP11-554D14.3, RP11-10E6.1, MEI1, CYP4F10P, BNIP3P38, ZNRF2P3, MUSK, GRID2IP, OR12D3, KCNS1,
RP3-425C14.7, BSNDP1, MTCO1P6, RP11-758N13.3, RPS12P5, CEACAMP10, AXL, OR4F15, PSMA2P2, INSM2, THAP12P5, DPY19L2P1, PAK6, CEACAMP8, GNAO1, OR9A2, MKRN5P, RP11-678L1.1, CRYBA2, OSBPL9P4, KLK8, GPRIN1, DLK2, DDX3P1, CXADRP2,
PDZD2, RASGRF1, PCED1CP, RP11-673D15.7, BIRC2, MTND1P36, KRTAP21-4P, TCAM1P, NFU1P2, ASB2, AMOTL1, NLRP10, GFI1, CHM, SMC1B, SCGB1A1, OR10A6, OR10V1, OR2A7, POM121L7P, TAS2R40, RP11-299L17.1, RP1-138B7.4, KCNS3, KRT16P2,
RP11-298A10.1, RPL35AP3, AC007000.10, TMEM256P2, ANXA8L1, NIBAN1, AC096664.2, GAPDHP36, PKNOX2, MAG, CAB39, PLA2G2F, FRMD6, NOP56P2, CCT6A, MRGPRX2, CSH2, MTCL2, RP11-443F16.1, SLC9C1, SDK1, SHOC1, RP11-315D13.1, JAG2, ZNF725P,
SAMD9, IRX4, RP5-1050K3.3, RP11-491H9.4, HSPE1P28, SYCP2, GRHL2, STK3, AC139103.1, KCNB2, RP11-986E7.2, RBM17P2, AC003958.1, KRT41P, INA, LSM3P4, DNAH11, AL590763.16, OR1K1, RP11-814E24.3, PCLO, KRT9, CIBAR2, TRIM6, CHCHD2,
DLC1, RPL19P14, CAPN1, MRPL57P8, RP4-560B9.6, HRNR, AF131215.1, ALK, TUBA3C, RP11-459D22.1, OR9P1P, RP11-274E6.1, RP4-761I2.5, EDN1, UGT1A2P, RP11-657G5.2, ROS1, MTND4P33, SACK1B, THEM5, LYPD1, ESRP1, FGD3, FAM20C, FCHSD2,
CRACDL, IKZF2, RP4-620E11.4, NETO2, PYGL, TNPO1P3, AC007919.19, KLK6, TES, SOX15, NDFIP1P1, NTF4, RP11-1023L17.2, CTAGE8, KIAA1549L, KCNK10, RP11-467D10.2, BCAM, OR5E1P, CRACR2A, RP11-511I11.2, MTND6P19, NDUFAF4P4, YBX1P7, EYA2

Transcription factor: GBX1 (gastrulation brain homeobox 1)
